# genitalia development

Organism: Homo sapiens
Source: miEAA, miRPathDB GO Biological process mature

microRNAs (7):
hsa-miR-155-5p, hsa-miR-181a-5p, hsa-miR-205-5p, hsa-miR-22-3p, hsa-miR-34a-5p, hsa-miR-451a, hsa-miR-6826-5p
